PMC9538974-JCB 202111137 TableS3.xlsx-AD16 EX527 Down Genes GO BP-Unnamed 110
Homo sapiens, Enrichr library Rummagene signatures

Study: PMC9538974
Set type: gene sets mined from supplementary tables of open-access papers
Resource: https://rummagene.com/

Labelled down (12):
ANGPT4, ASH2L, HIC1, HMOX1, HTRA3, LRP4, MXRA8, PAPSS1, PON2, SCIN, SPTSSA, USP13
